AUTOIMMUNE DISEASE OF MUSCULOSKELETAL SYSTEM
Homo sapiens, Enrichr library Jensen DISEASES Experimental 2025

Set type: genes associated with a disease
Resource: http://diseases.jensenlab.org/

Genes (1127):
AARS2, ABCC8, ABHD16A, ABHD6, ABHD8, ACAD10, ACO1, ACO2, ACOX2, ACOXL, ACSF3, ACSL6, ACTA2, ACTN1, ACTR2, ACTR3B, ADAD1, ADGRD1, ADH7, ADM5, ADO, ADPRH, AFF3, AGER, AGK,
AGPAT1, AGTRAP, AHCYL1, AHI1, AHNAK2, AIF1, AIM2, AIRE, AKTIP, ALDH2, ALOX15, ANKLE1, ANKMY1, ANKRD52, ANKRD55, ANO6, ANO8, ANXA3, ANXA6, AP1M2, AP4B1, AP5B1, APOBEC4, APOF, APOM,
AQP10, AQP12A, AQP12B, ARAP1, ARHGAP4, ARHGEF38, ARID3C, ARID5B, ARL14, ARPC5, ARRDC5, ASCC3, ATF6B, ATG16L1, ATG5, ATP13A2, ATP6V0A1, ATP6V1F, ATP6V1G2, ATP8B2, ATP9B, ATXN2, AVPR2, B3GNT2, BABAM1,
BACH2, BAD, BAG6, BBS12, BBS7, BCAT2, BCKDK, BCL2L11, BCL2L12, BCL2L15, BCL7C, BCL9L, BLK, BLOC1S2, BNIP5, BOK, BOLL, BPTF, BRAP, BRAT1, BRWD1, BST2, BTNL2, BUB1, C17orf113,
C18orf54, C19orf38, C1orf122, C1orf141, C1orf167, C1QBP, C1QTNF2, C1QTNF6, C2, C4A, C4B, C4orf17, C5, C6orf136, C6orf15, C6orf47, CA11, CADM3, CAMK2G, CAMSAP2, CAPN10, CAPN11, CARD14, CARD9, CARM1,
CASP10, CASP7, CASP8, CASR, CAST, CASTOR1, CATSPERZ, CAVIN1, CBFA2T3, CCDC116, CCDC157, CCDC187, CCDC194, CCDC69, CCDC71L, CCDC88B, CCHCR1, CCL19, CCL21, CCL27, CCNA2, CCND2, CCNI2, CCR1, CCR10,
CCR2, CCR3, CCR5, CCR6, CCRL2, CD2, CD200R1, CD200R1L, CD226, CD27, CD28, CD40, CD44, CD5, CD80, CD83, CD86, CD9, CDC37, CDCA4, CDH22, CDH23, CDHR5, CDK10, CDK12,
CDK2, CDK5RAP2, CDK6, CDKAL1, CDKN2D, CELF2, CEP170B, CEP19, CEP76, CFAP36, CFAP410, CFB, CFL1, CFLAR, CHCHD1, CHMP1A, CHN2, CHRNA9, CHST12, CHUK, CLBA1, CLCN6, CLEC16A, CLEC5A, CLIC1,
CLIC4, CLIC6, CLNK, CNPY2, CNTNAP1, CNTNAP2, COBLL1, COG6, COMMD1, COMMD9, COQ10A, COX17, CPT1C, CPVL, CRCT1, CRTC3, CRYZL1, CS, CSF1, CSF2, CSNK2B, CSTA, CTF1, CTLA4, CTSG,
CUX2, CWF19L1, CXCR4, CXCR5, CYLD, CYP21A2, CYTH4, DAGLA, DBNDD1, DBP, DCLRE1B, DCTN3, DCTN4, DDA1, DDAH2, DDR1, DDX39B, DDX6, DEAF1, DEF8, DENND11, DGKA, DGKD, DGKQ, DHX16,
DHX33, DHX58, DMRTA1, DNAJC28, DNAJC4, DNASE1L3, DNLZ, DNM2, DNMT1, DNMT3L, DOK6, DONSON, DPP4, DRC4, DRC5, DRD4, DUSP22, DUSP28, DYRK3, EBF1, EDIL3, EEPD1, EFCAB13, EFEMP2, EGFL8,
EGR2, EHMT2, EIF2S2, EIF4A3, EIF4H, ELMO1, ELN, EMSY, ENTR1, EOMES, EPHA10, EPS8L2, ERAP1, ERAP2, ERBB3, ERLIN1, ESR2, ESRRA, ESYT1, ETS1, ETV7, EXOC2, EXOC6, EXOSC9, EZH1,
FADS1, FADS2, FADS3, FAM107A, FAM133B, FAM151B, FAM162A, FAM167A, FAM177A1, FAM3D, FAM76B, FANCA, FAP, FARP2, FAS, FASLG, FBXL19, FBXO45, FBXW2, FBXW8, FCGR2A, FCGR3A, FCGRT, FCRL1, FCRL2,
FCRL3, FCRL4, FDX2, FEM1A, FEN1, FERMT3, FGF21, FGF23, FGFRL1, FKBP14, FKBP2, FKBPL, FLACC1, FLI1, FLNB, FLNC, FLOT1, FNDC1, FOXP1, FRAS1, FTO, FUT1, FUT2, FYN, GAA,
GABBR1, GAGE1, GAGE12C, GAGE12D, GAGE12E, GAGE12F, GAGE12G, GAGE12H, GAGE2A, GAK, GALC, GALT, GART, GATA3, GCA, GGT6, GHDC, GINM1, GJA10, GLI3, GLS, GOLGA8F, GOT1, GPANK1, GPR137,
GPR160, GPR25, GPR31, GPR35, GPR65, GPSM1, GPSM3, GPX3, GRB14, GRHL2, GRHL3, GRID2IP, GRIFIN, GRIK2, GRM5, GSDMA, GSDMB, GSTCD, GTF2H4, GTPBP3, GUCY1A1, GZMB, GZMH, HADH, HAX1,
HCFC1, HCRT, HECTD4, HERC2, HES5, HHEX, HIBCH, HIPK1, HLA-A, HLA-B, HLA-C, HLA-DOB, HLA-DQA1, HLA-DQA2, HLA-DQB2, HLA-DRA, HLA-DRB1, HLA-DRB5, HLA-F, HLA-G, HORMAD2, HRAS, HRK, HSD3B7, HSP90AB1,
HSPA1A, HSPA1B, HSPA1L, HSPA6, HSPB9, HTD2, HUS1B, ICAM1, ICAM3, ICAM4, ICAM5, ICOS, ICOSLG, IDUA, IER3, IFI16, IFIH1, IFNAR1, IFNGR2, IFNLR1, IGF2BP2, IGSF3, IKZF1, IKZF3, IKZF4,
IL10, IL10RB, IL11RA, IL12B, IL12RB2, IL13, IL15RA, IL19, IL1RAPL1, IL2, IL20, IL21, IL22RA1, IL23A, IL23R, IL2RA, IL2RB, IL3, IL4, IL5, IL6, IL6R, ILF3, INAVA, INPP1,
INPP5B, INPP5D, INPP5E, INTS12, IQCE, IQGAP1, IQUB, IRAK1, IRF1, IRF3, IRF4, IRF5, IRF7, IRF8, IRGM, ITPRID1, ITSN1, IZUMO1, JAZF1, KAT2A, KAT5, KAT8, KATNA1, KCNE1, KCNH4,
KCNH7, KCNJ1, KCNJ11, KCNK4, KCP, KCTD17, KCTD20, KCTD6, KEAP1, KIAA2013, KIF11, KIF1A, KIF21B, KIF3A, KPNA4, KPRP, KRI1, L1CAM, LAT2, LBH, LCE1A, LCE1B, LCE1C, LCE1D, LCE1E,
LCE1F, LCE2A, LCE2B, LCE2C, LCE2D, LCE3A, LCE3B, LCE3C, LCE3D, LCE3E, LCE4A, LCE5A, LCE6A, LDLRAD3, LEF1, LFNG, LHX2, LIF, LIMK1, LIX1, LMNTD2, LNPEP, LONRF2, LPP, LRRC18,
LRRC32, LRRC3C, LRRC56, LSM2, LST1, LTA, LTB, LTBR, LTF, LY6G5B, LY6G5C, LY6G6C, LY6G6D, LY6G6F, LYRM9, MACROD1, MAGI3, MAMSTR, MANEAL, MAPK13, MAPK14, MAPKAPK2, MAPKAPK5, MARS2, MAS1L,
MBD2, MC1R, MCCD1, MDC1, MECP2, MED30, MEFV, MEGF9, MFN2, MFSD6, MGAM, MICB, MIIP, MIP, MLX, MMEL1, MMP9, MOG, MPIG6B, MRPL34, MRPL4, MRPS28, MSH5, MTF1, MTHFR,
MTTP, MUC21, MUC22, MUCL3, MUS81, MVB12A, MYBBP1A, MYL6, MYL6B, MYMX, MYOM3, MYRF, NAA10, NAB1, NABP2, NCF2, NCOA5, NCR3, NCR3LG1, NDST2, NDUFB6, NEK6, NELFE, NEMP2, NEU1,
NEUROD2, NEUROD6, NFATC1, NFKBIA, NFKBIE, NFKBIL1, NFKBIZ, NKD1, NKX2-3, NOD2, NOS2, NOSIP, NOTCH1, NOTCH4, NOX4, NPEPPS, NPPA, NPPB, NQO2, NR2F6, NRAP, NRM, NRROS, NTN5, NUCB2,
NUDT22, NUP88, NUTM2E, NXPE3, OCA2, OCEL1, OLFML3, OPN1LW, OR10C1, OR11A1, OR12D2, OR1F1, OR2C1, OR2H1, OR2H2, OR5V1, OR9A4, ORAI3, ORMDL3, OSM, OSTM1, OTUD3, OVOL1, P3H2, P4HA2,
PA2G4, PABPN1L, PADI1, PADI2, PADI3, PADI4, PADI6, PAGE1, PAN2, PANK4, PAPOLG, PARK7, PBX2, PCLO, PCSK1, PDE1C, PDE2A, PDE4A, PDGFB, PELP1, PER3, PEX1, PEX13, PFKFB3, PFKL,
PGA3, PGA4, PGA5, PGAP3, PHC3, PHETA1, PHF19, PHF20L1, PHF24, PHF5A, PHRF1, PHTF1, PIGX, PKD2L1, PLA1A, PLA2G2E, PLAU, PLCB3, PLCH2, PLCL1, PLCL2, PLD4, PLEKHA8, PLEKHG6, PLEKHH3,
PLEKHS1, PLIN3, PLOD1, PLVAP, PMEL, PMPCA, PNMT, PNPLA1, PNPT1, POFUT4, POGLUT1, POLI, POLR1C, POPDC2, POU5F1, PPIF, PPIL2, PPIL4, PPIP5K2, PPP1R11, PPP1R14B, PPP1R17, PPP1R18, PPP1R1B, PPP2R3C,
PPP3CA, PPP4R3B, PPT2, PRDM1, PRDM7, PRDX5, PRDX6, PRKCH, PRKCQ, PRM1, PRM2, PRM3, PRMT1, PRORP, PROX1, PRR12, PRR5L, PRRC2A, PRRG2, PRRT1, PRSS53, PRXL2B, PSMA6, PSMB7, PSMB8,
PSMB9, PSMC3IP, PSMD3, PSMD5, PSMG1, PSMG2, PSORS1C1, PSORS1C2, PTPN1, PTPN11, PTPN2, PTPN22, PTPRC, PTTG1, PUS10, PWP2, PXK, PXT1, PYHIN1, PYM1, QTRT1, RAB3IL1, RAB5B, RAB5C, RABEP1,
RAC2, RAD50, RAD51B, RAET1L, RALY, RAMP2, RAMP3, RAN, RANGAP1, RASGRP1, RASIP1, RASSF7, RAVER1, RBM17, RBM48, RBPJ, RCAN1, RCC2, RCN3, RDX, REL, RELCH, RENBP, RERE, RETREG3,
REV1, REV3L, RFTN2, RGL1, RHOH, RIMBP3C, RIPOR3, RMI2, RNASEH2C, RNASET2, RNF114, RNF145, RNF182, RNF186, RNF212, RNF213, RNF215, RNF39, RNF41, RNF5, RNFT2, RNPEPL1, RPAIN, RPGRIP1L, RPH3A,
RPL18, RPL3, RPL41, RPL6, RPP14, RPP21, RPP25L, RPS26, RPS6KA2, RPS6KA4, RRAS, RSBN1, RSL1D1, RSPH1, RSPH3, RTKN2, RTTN, RUNX1, RUNX3, S1PR2, S1PR5, SACK1E, SAG, SAPCD1, SCAF1,
SCD, SCNN1A, SCRN1, SCT, SDF2L1, SDHB, SDK1, SEC16A, SEC24C, SEC62, SEC63, SEH1L, SEPTIN2, SEPTIN8, SERBP1, SERPINB1, SERPINB6, SERPINB9, SETD1A, SF3A1, SFTA2, SFTPD, SGSH, SH2B3, SHE,
SIGMAR1, SIM1, SKP1, SLAIN2, SLC12A5, SLC1A2, SLC22A4, SLC22A5, SLC25A28, SLC26A1, SLC26A11, SLC26A8, SLC29A1, SLC29A3, SLC30A8, SLC35B2, SLC35D1, SLC37A1, SLC39A5, SLC44A2, SLC44A4, SLC45A1, SLC4A10, SLC60A2, SLC9A8,
SLU7, SMARCC2, SMCO1, SMG7, SMIM20, SMIM3, SMTNL2, SNAI1, SNAPC4, SNN, SNX13, SNX20, SNX32, SOCS1, SON, SPACA4, SPATA2, SPATA2L, SPATA33, SPATS1, SPHK2, SPIRE2, SPNS2, SPRED2, SSTR3,
STAG1, STAMBPL1, STARD10, STARD3, STARD6, STAT1, STAT2, STAT3, STAT4, STAT5A, STAT5B, STEAP1B, STIP1, STK25, STRADB, STX1B, STX2, STX4, STXBP6, SULT2B1, SUOX, SYNE2, SYNGR1, TAB1, TAF3,
TAGAP, TAP1, TAP2, TAPBPL, TAS2R38, TBC1D10A, TCAP, TCF19, TCF25, TCF7, TCF7L2, TDRD10, TEC, TEF, TESC, TFF1, TFF2, TG, THADA, TICAM1, TIGAR, TIGD7, TIMELESS, TIMM29, TIMMDC1,
TMC1, TMCO4, TMED1, TMEM151B, TMEM175, TMEM187, TMEM191C, TMEM258, TMEM50B, TMEM80, TMPRSS3, TMPRSS6, TNF, TNFAIP3, TNFRSF11A, TNFRSF14, TNFRSF1A, TNFRSF8, TNFRSF9, TNFSF11, TNFSF4, TNIP1, TNP2, TNPO3, TNXB,
TOB2, TOMM7, TOPORS, TP63, TPD52, TRA2B, TRAF1, TRAF3IP2, TRAF6, TRAK2, TRAPPC10, TRIM39, TRMT10A, TRMT112, TRPC3, TRPM2, TRPM7, TRPT1, TSBP1, TSKS, TSLIG3B, TTC33, TTC34, TTYH3, TUBB,
TUBB3, TUBG1, TUBG2, TXK, TXNDC11, TYK2, TYR, TZMP1, UBAP2L, UBASH3A, UBASH3B, UBD, UBE2E2, UBE2E3, UBE2L3, UBE2Q1, UBLCP1, UHRF1, ULBP1, ULBP2, ULBP3, UNC5B, UPK2, USHBP1, USP50,
USP8, UTS2, VAMP1, VARS1, VARS2, VDAC1, VEGFB, VKORC1, VPS37C, VPS9D1, VWA7, WDFY4, WDR53, WEE2, WIPF3, XCL1, XCL2, XRCC2, YDJC, YIPF2, YPEL1, YPEL5, YRDC, ZBTB12, ZC3H10,
ZC3H12C, ZC3H12D, ZC3H7A, ZCCHC24, ZDHHC4, ZFP36L1, ZFP57, ZFYVE16, ZGLP1, ZMIZ1, ZNF107, ZNF12, ZNF200, ZNF263, ZNF276, ZNF300, ZNF316, ZNF365, ZNF385C, ZNF438, ZNF646, ZNF668, ZNF680, ZNF75A, ZNF853,
ZPBP2, ZSWIM8
